Joint hemorrhage
Homo sapiens, Human Phenotype Ontology gene annotations

Hemorrhage occurring within a joint.

Identifier: HP:0005261
Synonyms: Bleeding within a joint; Hemarthroses; Hemarthrosis; Spontaneous joint haemorrhage; Spontaneous joint hemorrhage
Parent terms: is a Abnormal joint morphology; is a Internal hemorrhage

Genes with this phenotype in their diseases (18):
- F10 (coagulation factor X): congenital factor X deficiency (OMIM:227600); Congenital factor X deficiency (ORPHA:328, occasional)
- F11 (coagulation factor XI): Congenital factor XI deficiency (ORPHA:329, very rare)
- F13A1 (coagulation factor XIII A chain): Congenital factor XIII deficiency (ORPHA:331, frequent); factor XIII, A subunit, deficiency of (OMIM:613225)
- F13B (coagulation factor XIII B chain): Congenital factor XIII deficiency (ORPHA:331, frequent)
- F2 (coagulation factor II, thrombin): congenital prothrombin deficiency (OMIM:613679); Congenital factor II deficiency (ORPHA:325, frequent)
- F5 (coagulation factor V): Congenital factor V deficiency (ORPHA:326, frequent)
- F7 (coagulation factor VII): congenital factor VII deficiency (OMIM:227500, 1/1); Congenital factor VII deficiency (ORPHA:327, frequent)
- F8 (coagulation factor VIII): Bleeding disorder in hemophilia A carriers (ORPHA:177926, occasional); Moderate hemophilia A (ORPHA:169805, frequent); Severe hemophilia A (ORPHA:169802, frequent); 1 more
- F9 (coagulation factor IX): hemophilia B (OMIM:306900, 25/31)
- GGCX (gamma-glutamyl carboxylase): vitamin K-dependent clotting factors, combined deficiency of, type 1 (OMIM:277450, 1/4); Hereditary combined deficiency of vitamin K-dependent clotting factors (ORPHA:98434, occasional)
- LMAN1 (lectin, mannose binding 1): Combined deficiency of factor V and factor VIII (ORPHA:35909, occasional)
- MCFD2 (multiple coagulation factor deficiency 2, ER cargo receptor complex subunit): Combined deficiency of factor V and factor VIII (ORPHA:35909, occasional)
- PLAU (plasminogen activator, urokinase): Quebec platelet disorder (OMIM:601709)
- SERPINE1 (serpin family E member 1): Congenital plasminogen activator inhibitor type 1 deficiency (ORPHA:465, very rare)
- SERPINF2 (serpin family F member 2): alpha-2-plasmin inhibitor deficiency (OMIM:262850); Congenital alpha2-antiplasmin deficiency (ORPHA:79, very frequent)
- VKORC1 (vitamin K epoxide reductase complex subunit 1): Hereditary combined deficiency of vitamin K-dependent clotting factors (ORPHA:98434, occasional)
- VWF (von Willebrand factor): von Willebrand disease 1 (OMIM:193400); von Willebrand disease 3 (OMIM:277480, occasional)
- WAS (WASP actin nucleation promoting factor): thrombocytopenia 1 (OMIM:313900)
